Organism: Caenorhabditis elegans
Source: Gene Ontology annotations
Aspect: biological process
Evidence codes: IBA biological aspect of ancestor

Genes annotated directly (1):
- Y17G7B.18 (putative RNA methyltransferase Y17G7B.18): involved in, IBA

Further genes annotated to more specific terms (3):
- dkc-1 (Putative H/ACA ribonucleoprotein complex subunit 4)
- nola-3 (Putative H/ACA ribonucleoprotein complex subunit 3)
- Y48A6B.3 (Putative H/ACA ribonucleoprotein complex subunit 2-like protein)

GO term: snRNA modification
The covalent alteration of one or more nucleotides within snRNA, resulting in a change in the properties of the snRNA.
Identifier: GO:0040031
Parent terms: is a RNA modification; is a snRNA processing
Child terms with annotated genes: snRNA pseudouridine synthesis (3)
